# mitochondrial transport

Organism: Candidozyma auris
Source: Gene Ontology annotations
Aspect: biological process
Evidence codes: IEA electronic annotation

Transport of substances into, out of or within a mitochondrion.

Genes annotated directly (1):
- CJI97_004717: acts upstream of or within, IEA

Further genes annotated to more specific terms (2):
CJI97_000976, B9J08_003699

Identifier: GO:0006839
Parent terms: is a intracellular transport
Child terms with annotated genes: mitochondrial transmembrane transport (2); mitochondrial protein import pathway (1)
